Organism: Homo sapiens
Source: Harmonizome dataset Phosphosite Textmining Biological Term Annotations
Set type: biological term
Association: protein-biological term associations by occurrence of biological term in abstracts of publications describing phosphosite on protein
Measurement: association by text-mining

Genes (647):
HDAC4, EEF1A1, IKBKB, ZC3HC1, GPSM3, ZFP36, FOXO4, NACC1, LMNA, ARFGEF1, PPP1R13L, CRY1, MKNK1, HSF4, YWHAZ, ARPP21, CEBPB, H1-5, ALOX5, MYOD1, CREM, H2BC15, SFN, SREBF2, PPP3CA,
AURKA, LASP1, MAP2K2, CCND2, STAT6, MAPK14, BCL2L1, MAP2K1, CD19, ATF4, CILK1, IKZF1, CTNNB1, PKM, SP1, ACACB, KPNA2, STRADA, CTNND1, CHEK2, PIP4K2B, IL6ST, PTK6, STK4, DDI2,
CSRP2, ATXN1, MAPKAPK2, KCNC1, PDE4A, H2BC3, SFPQ, FOS, NSMF, YAP1, H2AX, TAF7, CDC6, GPKOW, PRKDC, ITGB4, HTT, OPTN, HDAC9, DUSP4, KLF10, CDK5R1, CDK2, GOLGA3, BCL2,
NKX3-2, PAK1, RAG2, NR1I2, CCDC6, CCND1, HCLS1, PSMA2, CDC5L, AGAP2, PLCG1, PDPK1, PHB2, WEE2, SNCA, KHDRBS1, FADD, GAPDH, FOXO3, RAD52, DLG1, FGFR1, CCNL2, POU3F2, CDC27,
EIF4EBP1, HABP4, AKTIP, NPHP1, MDM2, MAP1B, MAP2K4, PPP1R2, KEAP1, CDK5R2, PARN, MAP3K14, CDK5, H1-4, SNAI1, RPS6KB2, SMAD2, KLF16, TTC3, CKAP4, NUP153, MARK3, KIF11, PTHLH, ELK3,
ATF2, KRT17, NFKB1, GRIN1, ANP32A, NPM1, NFKBIA, NR3C1, E2F1, NGFR, JAK1, GEM, ECT2, PIP5K1B, HMGN2, RBX1, PECAM1, ING1, H3-3A, GABRG2, GTSE1, DUSP16, ADD2, CC2D1A, PTPN5,
ILK, BAZ1B, MAPK8, DCK, CUL3, XPO1, PRKAA2, VCP, NUP50, AKAP12, SMN1, RARA, BLM, RANBP3, SNCB, DAXX, RRM2, WASL, APEX1, ALYREF, OLIG1, CDC25C, PIAS1, PPP1R14A, ABL1,
PIN1, RPS6, FYN, FEN1, FLI1, NSFL1C, PRKACA, CAMK2B, PDCD4, SCG2, COIL, DGKA, EZR, ATM, ANXA2, NFAT5, BUB3, NONO, TERT, RXRA, MEFV, DROSHA, HIF1A, PARP10, RBCK1,
GATA2, TP73, TFEB, KHSRP, RCAN1, SMAD4, PER2, JUN, HNRNPK, TTK, PPARGC1A, CASP2, IRF2BP2, RBL2, SOX9, CTDP1, H3C1, NF2, CRY2, BTK, CDC25B, XBP1, CFL1, PHACTR3, RGS10,
PRKCG, HNRNPA3, FGFR3, SSBP3, SGK1, NUP98, CACNA1C, RPS3, NR1I3, TSPY1, MAP2K6, EIF4E, IL10RA, GJA1, CAMK2G, NRIP1, CTBP1, CDKN1A, STK11, MAPT, AHR, PTBP1, BATF, WWOX, APP,
BIRC5, PLN, BAD, STAT1, TJP2, SMAD7, RPS6KA4, MRTFA, VASP, ESR2, CAMK2D, TBX2, GYS1, LBR, CDK9, RAF1, PPP1R12A, RLIM, KCNIP3, FTH1, HMGN1, SUGT1, MAF1, PRDX1, REM2,
CDKN1B, NUCLEOLIN, ETV1, PFKFB2, CBY1, NOTCH1, CASQ2, CDX2, CHEK1, OAZ2, RPS6KB1, RHOA, SLBP, SMARCD3, ARHGAP35, ID2, NRL, SPTLC1, NFATC4, CTBP2, RPS6KA5, MYL12B, VDR, NOLC1, UHRF1,
NFATC1, BMAL1, SNAI2, MAP2K3, PBK, CREBBP, RRAD, COP1, POLR2F, AQP2, ANKRD17, FZR1, ESR1, MUC1, TAOK2, MYO5A, CUL5, AKT1, RET, DAPK3, SAMSN1, ITGB3, VAX2, NABP2, ERF,
PRLR, MCM3, RAD17, RPS6KA1, CIZ1, BACH2, AR, GATA4, STAT5B, WDR77, MAP2K5, INPPL1, IGF2BP1, NR0B2, RNF11, IFI16, CCNE1, S100A11, RRN3, THOC5, RELB, HDAC7, ERCC6, NR5A1, HDAC5,
USP7, AXIN1, MLXIPL, EWSR1, PTPN2, DUT, LMNB2, CUX1, EIF5, FOXO1, ETV6, MET, CDK1, REL, NMNAT1, CAVIN1, IRF5, BLVRA, PGR, WEE1, IGFBP3, PSEN1, CRTC2, PPP1CA, RUNX3,
CREB1, AVPR2, STAT5A, GTF2I, TAB2, ZYX, OGT, NCOA3, SMAD3, LGALS3, JUNB, PTK2, CIITA, CRYAB, PDX1, PML, SLC18A3, NFKB2, NFATC2, MAPK9, SPI1, STK3, TH, ELAVL1, PRKD1,
MARCKS, MITF, SMAD1, HAND1, APTX, SREBF1, NFATC3, RUNX2, SMYD2, OPRK1, PRKAR2B, CDK4, LYN, CDKL5, MTOR, PRKAR1A, PDGFRB, PRKAA1, PPP1R1B, REM1, MAPK11, BCL10, AKT2, SMC1A, RCC1,
PRKCI, NUAK1, NR4A1, THRB, MDC1, MEF2A, TLE1, NCOR1, PEA15, NDEL1, HSPB1, KCNJ3, FOXG1, CSRP1, MARS1, PTTG1, SMAD6, FBXW7, CENPA, G3BP1, DUSP1, CAMK2A, AURKB, TLR3, MBP,
FOSB, APBB1, PTK2B, PPARG, PER1, EPB41, TRIM28, STRAP, ATRIP, FBXO4, LIMK2, SSB, TERF1, KARS1, SRSF10, DDX5, MYF5, VIM, PRKCZ, PI4KB, RPS6KA3, POLR2A, YWHAB, GSK3B, HNF4A,
THRA, BACH1, IKBKG, TNFAIP1, IRF7, TNP2, NOS3, RASGRF1, BTG1, NDE1, RNF7, SRC, MAPKAPK5, GRIA1, EGFR, STAT3, EN2, RGCC, ETS1, RB1, PKMYT1, KRT8, JAK2, RPLP1, PCNA,
DLX3, TCF3, SIK1, DLG2, RELA, TP53, PA2G4, STMN1, ANP32B, LMNB1, H3-3B, CAD, DYRK1A, RPS5, UBA1, E2F4, ANKRD2, BID, MECP2, ILF3, ID1, HLTF, MAPK1, CDK11B, AIP,
SRPK1, KSR1, ATXN3, ACACA, MAPK3, KAT5, TSPYL2, IL16, SERPINB5, NACA, CDC25A, SIK2, TFAP2A, BANF1, MDM4, PHF20, STK17B, MYC, EXO1, KIZ, PTEN, TAL1, CAV2, RAD9A, CACYBP,
PLCB1, CDH2, GLIS2, ATR, MAPKAPK3, KDR, PAK4, HMGB1, MAPK6, APC, NKX2-5, HIRA, FOXA2, H1-2, TWIST1, AATF, RNPS1, ERBB2, MAZ, GCH1, PRKD2, ELK1, PLK1, USF1, HJURP,
DYRK2, RUNX1, FAF1, DAG1, TOP1, ATF1, MED28, CRK, PIN4, XPA, HSF1, RPA2, CDC73, MAP3K7, LEPR, ADD1, STAT2, EP300, MAPK7, SMYD3, TARDBP, PFKFB1, EIF2S1, VRK1, PRKCD,
NBN, GSK3A, SPHK2, NFKBIB, TEAD1, STAT4, CAMK4, BNC1, BRCA1, NFE2L2, MEF2D, SYN1, ACE, HSPA1A, DAPK1, FANCD2, PXN, KIF23, DUSP5, TTC5, FOXO6, EIF6, PLA2G4A, MIP, PCGF1,
USP10, NUTM1, RPLP2, STIP1, RPS6KA2, CHUK, NEUROD1, FGF2, GRIN2B, PRKCE, ACIN1, WWTR1, NCOR2, EPS15, CCNB1, IRF3, PTPN6, SYK, TRIP6, CHRNA7, AK7, LAMTOR5

Gene set: nucleus
A membrane-bounded organelle of eukaryotic cells in which chromosomes are housed and replicated. In most cells, the nucleus contains all of the cell's chromosomes except the organellar chromosomes, and is the site of RNA synthesis and processing. In some species, or in specialized cell types, RNA metabolism or DNA replication may be absent. (Gene Ontology, GO_0005634)
